GO term: apolipoprotein binding
Species: Macaca mulatta
Database: Gene Ontology annotations
Description: Binding to an apolipoprotein, the protein component of a lipoprotein complex.
Identifier: GO:0034185
Parent terms: is a protein binding
Child terms with annotated genes: apolipoprotein A-I binding (4)
Aspect: molecular function
Evidence codes: IBA biological aspect of ancestor; IEA electronic annotation; ISS sequence or structural similarity

Genes annotated directly (8):
- VLDLR (very low density lipoprotein receptor): enables, IBA; IEA
- ABCA1 (ATP binding cassette subfamily A member 1): enables, IEA
- TREM2 (triggering receptor expressed on myeloid cells 2): enables, IEA
- SCARB1 (scavenger receptor class B member 1): enables, IEA
- PCSK9 (proprotein convertase subtilisin/kexin type 9): enables, IEA; ISS
- LIPC (lipase C, hepatic type): enables, IBA
- LPL (lipoprotein lipase): enables, IEA; IBA
- LRP1 (LDL receptor related protein 1): enables, IBA; IEA

Further genes annotated to more specific terms (1):
LCAT
